# microtubule organizing center organization (GO:0031023)

Organism: Homo sapiens
Source: miEAA, GO Annotations indirect mature

microRNAs (185):
hsa-miR-940, hsa-miR-3620-3p, hsa-miR-335-5p, hsa-miR-4434, hsa-miR-6771-5p, hsa-miR-3667-3p, hsa-miR-32-5p, hsa-miR-3664-5p, hsa-miR-3960, hsa-miR-15a-5p, hsa-miR-892c-3p, hsa-miR-6732-3p, hsa-miR-6838-3p, hsa-miR-4693-5p, hsa-miR-548z, hsa-miR-548p, hsa-miR-5197-3p, hsa-miR-92a-3p, hsa-miR-6769b-5p, hsa-miR-20b-5p, hsa-miR-148b-3p, hsa-miR-6132, hsa-miR-1301-3p, hsa-miR-612, hsa-miR-485-5p,
hsa-miR-4433b-3p, hsa-miR-6722-3p, hsa-miR-21-3p, hsa-miR-4478, hsa-miR-18a-5p, hsa-miR-192-3p, hsa-miR-326, hsa-miR-541-3p, hsa-miR-548a-3p, hsa-miR-204-5p, hsa-miR-3187-5p, hsa-miR-16-5p, hsa-miR-6852-5p, hsa-miR-607, hsa-miR-548ar-3p, hsa-miR-9-3p, hsa-miR-192-5p, hsa-miR-6769a-5p, hsa-miR-483-3p, hsa-miR-186-5p, hsa-miR-1321, hsa-miR-6808-5p, hsa-miR-6871-3p, hsa-miR-6860, hsa-miR-548az-3p,
hsa-miR-6883-3p, hsa-miR-105-5p, hsa-miR-1283, hsa-miR-4676-3p, hsa-miR-3929, hsa-miR-20a-5p, hsa-miR-3119, hsa-miR-8072, hsa-miR-1278, hsa-miR-6836-5p, hsa-miR-4649-3p, hsa-miR-6760-5p, hsa-miR-5189-5p, hsa-miR-383-3p, hsa-miR-10a-5p, hsa-miR-4456, hsa-miR-1250-3p, hsa-miR-4639-5p, hsa-miR-2861, hsa-miR-6884-5p, hsa-miR-4469, hsa-miR-155-5p, hsa-miR-6754-5p, hsa-miR-375-3p, hsa-miR-7113-3p,
hsa-miR-490-3p, hsa-miR-3671, hsa-miR-193b-3p, hsa-miR-4742-3p, hsa-miR-4287, hsa-miR-8485, hsa-miR-149-5p, hsa-miR-6832-3p, hsa-miR-532-3p, hsa-miR-6751-5p, hsa-miR-4516, hsa-miR-548e-3p, hsa-miR-548b-3p, hsa-miR-6878-5p, hsa-miR-6842-5p, hsa-miR-4422, hsa-miR-6809-5p, hsa-miR-4475, hsa-miR-4486, hsa-miR-6752-5p, hsa-miR-519d-3p, hsa-miR-504-5p, hsa-miR-5582-3p, hsa-miR-7853-5p, hsa-miR-215-5p,
hsa-miR-654-5p, hsa-miR-4467, hsa-miR-1827, hsa-miR-7160-5p, hsa-miR-128-3p, hsa-miR-514a-5p, hsa-miR-6803-5p, hsa-miR-6835-5p, hsa-miR-616-3p, hsa-miR-548as-3p, hsa-miR-15b-5p, hsa-miR-6845-3p, hsa-miR-1909-3p, hsa-miR-4301, hsa-miR-452-5p, hsa-miR-5089-5p, hsa-miR-6771-3p, hsa-miR-124-3p, hsa-miR-4768-3p, hsa-miR-3613-3p, hsa-miR-4685-3p, hsa-miR-4320, hsa-miR-92b-3p, hsa-miR-4714-5p, hsa-miR-4654,
hsa-miR-4441, hsa-miR-4718, hsa-miR-504-3p, hsa-miR-5690, hsa-miR-6892-5p, hsa-miR-3065-3p, hsa-miR-4999-5p, hsa-miR-210-3p, hsa-miR-548f-3p, hsa-miR-3156-3p, hsa-miR-92a-2-5p, hsa-miR-6893-5p, hsa-miR-26b-5p, hsa-miR-4270, hsa-miR-4769-5p, hsa-miR-7110-5p, hsa-miR-10b-5p, hsa-miR-4766-3p, hsa-miR-378g, hsa-miR-5703, hsa-miR-548d-3p, hsa-miR-17-5p, hsa-miR-324-3p, hsa-miR-6770-5p, hsa-miR-548bb-3p,
hsa-miR-4708-3p, hsa-miR-1285-3p, hsa-miR-4722-5p, hsa-miR-1537-5p, hsa-miR-7851-3p, hsa-miR-548h-3p, hsa-miR-122b-3p, hsa-miR-578, hsa-miR-6867-3p, hsa-miR-4739, hsa-miR-6746-5p, hsa-miR-637, hsa-miR-885-5p, hsa-miR-106b-5p, hsa-miR-1909-5p, hsa-miR-100-5p, hsa-miR-93-5p, hsa-miR-6734-3p, hsa-miR-330-5p, hsa-miR-3133, hsa-miR-4756-5p, hsa-miR-1205, hsa-miR-548ac, hsa-miR-630, hsa-miR-665,
hsa-miR-6835-3p, hsa-miR-7977, hsa-miR-5003-5p, hsa-miR-450a-5p, hsa-miR-136-5p, hsa-miR-339-5p, hsa-miR-6507-3p, hsa-miR-195-5p, hsa-miR-101-3p, hsa-miR-211-5p
